Organism: Mus musculus
Source: Mouse Genome Informatics, Mammalian Phenotype annotations of single-gene genotypes

Genes whose perturbation gives this phenotype (3):
- Clec1b (C-type lectin domain family 1, member b): Clec1b<tm1.1Ksi>/Clec1b<tm1.1Ksi> PMID:20525685
- Sema3f (sema domain, immunoglobulin domain (Ig), short basic domain, secreted, (semaphorin) 3F): Sema3f<tm1.2Ddg>/Sema3f<tm1.2Ddg> PMID:26319580
- Nrp2 (neuropilin 2): Nrp2<tm1.2Mom>/Nrp2<tm1.2Mom> PMID:26319580

Further genes annotated to more specific terms (57):
- 1700067K01Rik (RIKEN cDNA 1700067K01 gene)
- Actn4 (actinin alpha 4)
- Adcy9 (adenylate cyclase 9)
- Atg16l1 (autophagy related 16 like 1)
- B9d2 (B9 protein domain 2)
- Brd2 (bromodomain containing 2)
- Capza2 (capping actin protein of muscle Z-line subunit alpha 2)
- Cbx6 (chromobox 6)
- Celf4 (CUGBP, Elav-like family member 4)
- Cfap53 (cilia and flagella associated protein 53)
- Chst11 (carbohydrate sulfotransferase 11)
- Col4a2 (collagen, type IV, alpha 2)
- Coro1c (coronin, actin binding protein 1C)
- Cpt2 (carnitine palmitoyltransferase 2)
- Crim1 (cysteine rich transmembrane BMP regulator 1)
- Dmxl2 (Dmx-like 2)
- Efnb2 (ephrin B2)
- Ehbp1l1 (EH domain binding protein 1-like 1)
- Flt4 (FMS-like tyrosine kinase 4)
- Flvcr2 (feline leukemia virus subgroup C cellular receptor 2)
- Foxc2 (forkhead box C2)
- Fut8 (fucosyltransferase 8)
- Gm5544 (predicted gene 5544)
- H13 (histocompatibility 13)
- Heg1 (heart development protein with EGF-like domains 1)
- Hmgxb3 (HMG box domain containing 3)
- Itga9 (integrin alpha 9)
- Kifbp (kinesin family binding protein)
- Ltap1 (lipid transport auxiliary protein 1)
- Lyve1 (lymphatic vessel endothelial hyaluronan receptor 1)
- Mdfic (MyoD family inhibitor domain containing)
- Morc2a (microrchidia 2A)
- Mybphl (myosin binding protein H-like)
- Myo9a (myosin IXa)
- Npat (nuclear protein in the AT region)
- Ogdh (oxoglutarate (alpha-ketoglutarate) dehydrogenase (lipoamide))
- Pdpn (podoplanin)
- Pdzk1 (PDZ domain containing 1)
- Pierce1 (piercer of microtubule wall 1)
- Ppp1r13b (protein phosphatase 1, regulatory subunit 13B)
- Prmt7 (protein arginine N-methyltransferase 7)
- Prox1 (prospero homeobox 1)
- Psph (phosphoserine phosphatase)
- Pth1r (parathyroid hormone 1 receptor)
- Rala (Ras like proto-oncogene A)
- Setd5 (SET domain containing 5)
- Sh3pxd2a (SH3 and PX domains 2A)
- Slc5a7 (solute carrier family 5 (choline transporter), member 7)
- Smg9 (SMG9 nonsense mediated mRNA decay factor)
- Tent5c (terminal nucleotidyltransferase 5C)
- Tie1 (tyrosine kinase with immunoglobulin-like and EGF-like domains 1)
- Traf6 (TNF receptor-associated factor 6)
- Trappc9 (trafficking protein particle complex 9)
- Trim45 (tripartite motif-containing 45)
- Vegfc (vascular endothelial growth factor C)
- Xpnpep1 (X-prolyl aminopeptidase (aminopeptidase P) 1, soluble)
- Zmynd11 (zinc finger, MYND domain containing 11)

Phenotype: abnormal lymphatic system physiology
any functional anomaly of the interconnected system of spaces, organs and vessels between body tissues and organs through which fluid, fats, proteins, and lymphocytes are transported to the bloodstream as lymph, and microorganisms and other debris are removed from tissues
Identifier: MP:0010368
Synonyms: abnormal lymph system physiology; abnormal lymphoid system physiology
Parent terms: is a abnormal immune system physiology
Child terms with annotated genes: abnormal lymph circulation (12); blood in lymph vessels (45)
